# regulation of dendrite morphogenesis

Organism: Homo sapiens
Source: miEAA, miRPathDB GO Biological process mature

microRNAs (2):
- hsa-miR-200c-3p
- hsa-miR-451a
